FYCO1 (Homo sapiens): relations recorded in MSigDB transcription factor motif sets

FYCO1 has its expression controlled by GABPB1; HNF1A; STAT1; STAT2.